# abnormal olfactory tubercle morphology

Organism: Mus musculus
Source: Mouse Genome Informatics, Mammalian Phenotype annotations of single-gene genotypes

any structural anomaly of the region in the ventral telencephalon, prominent in rodents, but present in all mammals, consisting of a laminated cortical part and the cap/hilus region; it is traditionally viewed as part of the olfactory cortex but recognized by some as having a striatal character; according to many authors, the structure of the OT transitions from cortical like to striatal like along the lateral medial axis

Genes whose perturbation gives this phenotype (1):
- Zfp503 (zinc finger protein 503): Zfp503<tm1.1Lif>/Zfp503<tm1.1Lif> PMID:32170006

Identifier: MP:0009953
Parent terms: is a abnormal olfactory cortex morphology
